GO term: cell junction assembly
Species: Sus scrofa
Database: Gene Ontology annotations
Description: A cellular process that results in the aggregation, arrangement and bonding together of a set of components to form a cell junction.
Identifier: GO:0034329
Parent terms: is a cellular component assembly; is a cell junction organization
Child terms with annotated genes: cell-cell junction assembly (66); cell-substrate junction assembly (19); synapse assembly (59)
Aspect: biological process
Evidence codes: IEA electronic annotation; ISS sequence or structural similarity

Genes annotated directly (1):
- CDC42 (cell division cycle 42): involved in, IEA; ISS

Genes annotated directly: involved in, IEA (6):
- TLN1 (talin 1)
- CAPZA1 (capping actin protein of muscle Z-line subunit alpha 1)
- TLN2 (talin 2)
- RHOA (ras homolog family member A)
- SH3BP1 (SH3 domain binding protein 1)
- MYO9A (myosin IXA)

Further genes annotated to more specific terms (141):
DSG3, JAM3, NLGN3, A0A287A4G3, CDH7, PKP1, PIP5K1A, GABRG1, GABRA6, PLXNA1, CDH5, PLXNB2, BCR, PLXNA2, ADGRF1, GABRA5, LGI2, CNTNAP1, CLDN1, NR1H4, CBLN4, HAPLN4, NPHS1, FBF1, PTPRO,
NTNG2, PKP4, CRK, CLDN9, SRGAP2, GJB2, A0A287BC42, GABRB3, FRMPD2, LAMC1, GABRA3, PRKCA, CDH20, THSD1, PKP2, SLITRK1, CDH24, HIPK1, GJC1, FLOT1, GABRA1, ITGB4, PKN2, POF1B, PLXNC1,
SRC, PLXND1, RHOD, NRXN1, CORO2B, CTNNB1, DAG1, CDH3, CTTN, RAMP2, TSPAN11, CDH17, PLXNB1, CRKL, WHAMM, CDH10, DVL1, SMAD7, CDH22, ACTB, CLSTN2, ACTN3, FN1, PLXNA4, RAB13,
TAOK2, DBNL, PECAM1, CDH9, ESAM, FLRT3, LRRC4, NRXN3, CD9, MPDZ, CNTN5, NLGN1, EGFLAM, PLXNB3, SDK1, ZDHHC2, CDH18, MICALL2, TBCD, PAK2, FLCN, COL17A1, GRID2, C1QL3, GJB6,
LRP4, ILDR1, CDH2, ERBB4, RSL1D1, OCLN, LSR, GABRA4, VCL, CDH4, PCDH17, PKP3, FBXO45, MPP7, CDH6, GJA5, FERMT2, GABRE, C1QL2, PLXNA3, CDH13, CDH1, GABRG2, PTPRD, JUP,
BSN, GABRG3, OCEL1, CDH12, CDH19, ACTG1, NPAS4, PATJ, A0A286ZPC5, CADM1, EFHC2, MARVELD3, PEAK1, CDH11, CDH15, KIRREL3
